# Dilated Cardiomyopathy with Left Ventricular Noncompaction

Organism: Homo sapiens
Source: Rat Genome Database disease ontology annotations
Evidence codes: IAGP association of genotype and phenotype

Genes annotated directly (33):
- ACTN2 (actinin alpha 2): IAGP from ClinVar PMID:25741868
- ALPK3 (alpha kinase 3): IAGP from ClinVar PMID:28492532
- CBL (Cbl proto-oncogene): IAGP from ClinVar PMID:25741868
- CTNNA3 (catenin alpha 3): IAGP from ClinVar PMID:28492532
- DMD (dystrophin): IAGP from ClinVar PMID:19937601
- DSG2 (desmoglein 2): IAGP from ClinVar PMID:17576681
- DSP (desmoplakin): IAGP from ClinVar PMID:24033266; IAGP from ClinVar PMID:25693453
- EYA4 (EYA transcriptional coactivator and phosphatase 4): IAGP from ClinVar PMID:17576681
- HCN4 (hyperpolarization activated cyclic nucleotide gated potassium channel 4): IAGP from ClinVar; IAGP from ClinVar PMID:17646576; IAGP from ClinVar PMID:20662977; 1 more
- JPH2 (junctophilin 2): IAGP from ClinVar; IAGP from ClinVar PMID:25741868
- JUP (junction plakoglobin): IAGP from ClinVar PMID:24033266
- LAMA4 (laminin subunit alpha 4): IAGP from ClinVar PMID:28492532
- LDB3 (LIM domain binding 3): IAGP from ClinVar PMID:14662268; IAGP from ClinVar PMID:25741868
- LMNA (lamin A/C): IAGP from ClinVar PMID:17377071
- MIPEP (mitochondrial intermediate peptidase): IAGP from ClinVar PMID:27799064
- MYBPC3 (myosin binding protein C3): IAGP from ClinVar PMID:11499719; IAGP from ClinVar PMID:12818575; IAGP from ClinVar PMID:19574547; 2 more
- MYH6 (myosin heavy chain 6): IAGP from ClinVar PMID:25741868
- MYH7 (myosin heavy chain 7): IAGP from ClinVar; IAGP from ClinVar PMID:19477645; IAGP from ClinVar PMID:21750094; 2 more
- MYH7B (myosin heavy chain 7B): IAGP from ClinVar PMID:25741868
- MYLK2 (myosin light chain kinase 2): IAGP from ClinVar PMID:25741868
- NEXN (nexilin F-actin binding protein): IAGP from ClinVar PMID:25741868
- PKP2 (plakophilin 2): IAGP from ClinVar PMID:15489853; IAGP from ClinVar PMID:25741868
- PRDM16 (PR/SET domain 16): IAGP from ClinVar PMID:25741868
- RAF1 (Raf-1 proto-oncogene, serine/threonine kinase): IAGP from ClinVar PMID:25741868
- RBM20 (RNA binding motif protein 20): IAGP from ClinVar PMID:24033266
- SCN5A (sodium voltage-gated channel alpha subunit 5): IAGP from ClinVar PMID:12354768
- TAB2 (TGF-beta activated kinase 1 (MAP3K7) binding protein 2): IAGP from ClinVar PMID:25741868
- TAFAZZIN (tafazzin, phospholipid-lysophospholipid transacylase): IAGP from ClinVar PMID:25741868
- TBX19 (T-box transcription factor 19): IAGP from ClinVar PMID:25741868
- TMEM43 (transmembrane protein 43): IAGP from ClinVar PMID:25741868
- TNNC1 (troponin C1, slow skeletal and cardiac type): IAGP from ClinVar
- TPM1 (tropomyosin 1): IAGP from ClinVar PMID:25741868
- TTN (titin): IAGP from ClinVar PMID:25741868

Identifier: DOID:9000497
Synonyms: Left ventricular noncompaction cardiomyopathy
Parent terms: is a left ventricular noncompaction; is a dilated cardiomyopathy
Child terms with annotated genes: dilated cardiomyopathy 1LL (1); dilated cardiomyopathy 1MM (1)
